# regulation of flagellated sperm motility

Organism: Rattus norvegicus
Source: Gene Ontology annotations
Aspect: biological process
Evidence codes: IBA biological aspect of ancestor; IDA direct assay; IEA electronic annotation; ISO sequence orthology; ISS sequence or structural similarity

Any process that modulates the frequency, rate or extent of flagellated sperm motility.

Genes annotated directly (5):
- Kif9 (kinesin family member 9): involved in, IEA; ISO
- Clxn (calaxin): involved in, ISO
- Tex101 (testis expressed 101): involved in, ISS; IBA; ISO
- Anxa5 (annexin A5): involved in, IDA PMID:20684318
- Cfap206 (cilia and flagella associated protein 206): involved in, ISS; IBA; IEA; ISO

Further genes annotated to more specific terms (21):
Rgn, Eppin, Irgc, Tacr1, Tac3, Or4m1, Defb1, Tacr3, Tacr2, Iqcf1, Ccr6, Svs3a, Rnase10, Semg1, Svs3b, Adam7, Tac4, Cfap69, Tac1, Prdm14, Rnase9

Identifier: GO:1901317
Parent terms: is a regulation of cilium movement involved in cell motility; is a regulation of reproductive process
Regulates: regulates flagellated sperm motility
Child terms with annotated genes: negative regulation of flagellated sperm motility (5); positive regulation of flagellated sperm motility (16)
